# Abnormal uterus morphology

Organism: Homo sapiens
Source: Human Phenotype Ontology gene annotations

Any anomaly of the structure of the uterus

Genes with this phenotype in their diseases (10):
- DIS3L2 (DIS3 like 3'-5' exoribonuclease 2): Nephroblastoma (ORPHA:654, occasional)
- BRCA2 (BRCA2 DNA repair associated): Nephroblastoma (ORPHA:654, occasional)
- CTR9 (CTR9 component of Paf1/RNA polymerase II complex): Nephroblastoma (ORPHA:654, occasional)
- H19 (H19 imprinted maternally expressed transcript): Nephroblastoma (ORPHA:654, occasional)
- TRIM28 (tripartite motif containing 28): Nephroblastoma (ORPHA:654, occasional)
- TRIP13 (thyroid hormone receptor interactor 13): Nephroblastoma (ORPHA:654, occasional)
- WT1 (WT1 transcription factor): Nephroblastoma (ORPHA:654, occasional)
- POU6F2 (POU class 6 homeobox 2): Nephroblastoma (ORPHA:654, occasional)
- REST (RE1 silencing transcription factor): Nephroblastoma (ORPHA:654, occasional)
- GPC3 (glypican 3): Nephroblastoma (ORPHA:654, occasional)

Further genes annotated to more specific terms (144):
- SPECC1L (sperm antigen with calponin homology and coiled-coil domains 1 like)
- FANCD2 (FA complementation group D2)
- MLH1 (mutL homolog 1)
- FGF10 (fibroblast growth factor 10)
- BRCA1 (BRCA1 DNA repair associated)
- COQ6 (coenzyme Q6, monooxygenase)
- WDR35 (WD repeat domain 35)
- AURKA (aurora kinase A)
- LZTR1 (leucine zipper like post translational regulator 1)
- RAD51 (RAD51 recombinase)
- MSH6 (mutS homolog 6)
- PALB2 (partner and localizer of BRCA2)
- HNF1B (HNF1 homeobox B)
- RIPK4 (receptor interacting serine/threonine kinase 4)
- HOXA13 (homeobox A13)
- XRCC2 (X-ray repair cross complementing 2)
- RPS20 (ribosomal protein S20)
- BAX (BCL2 associated X, apoptosis regulator)
- TGFB2 (transforming growth factor beta 2)
- UBE2T (ubiquitin conjugating enzyme E2 T)
- CDC73 (cell division cycle 73)
- TNXB (tenascin XB)
- GATA3 (GATA binding protein 3)
- RPS6KA3 (ribosomal protein S6 kinase A3)
- FLI1 (Fli-1 proto-oncogene, ETS transcription factor)
- FH (fumarate hydratase)
- PMS1 (PMS1 homolog 1, mismatch repair system component)
- IFT80 (intraflagellar transport 80)
- NPAT (nuclear protein, coactivator of histone transcription)
- EPCAM (epithelial cell adhesion molecule)
- SLX4 (SLX4 structure-specific endonuclease subunit)
- FANCI (FA complementation group I)
- WNT4 (Wnt family member 4)
- PPP1R12A (protein phosphatase 1 regulatory subunit 12A)
- DHCR7 (7-dehydrocholesterol reductase)
- RAD51C (RAD51 paralog C)
- EP300 (EP300 lysine acetyltransferase)
- FGFR3 (fibroblast growth factor receptor 3)
- FGFR2 (fibroblast growth factor receptor 2)
- DYNC2H1 (dynein cytoplasmic 2 heavy chain 1)
- FANCC (FA complementation group C)
- NDP (norrin cystine knot growth factor NDP)
- MCC (MCC regulator of Wnt signaling pathway)
- ATM (ATM serine/threonine kinase)
- SF3B4 (splicing factor 3b subunit 4)
- STRA6 (signaling receptor and transporter of retinol STRA6)
- PTEN (phosphatase and tensin homolog)
- SRY (sex determining region Y)
- MSH2 (mutS homolog 2)
- BUB1B (BUB1 mitotic checkpoint serine/threonine kinase B)
- FANCF (FA complementation group F)
- NF2 (NF2, moesin-ezrin-radixin like (MERLIN) tumor suppressor)
- NRAS (NRAS proto-oncogene, GTPase)
- COL4A5 (collagen type IV alpha 5 chain)
- KRAS (KRas proto-oncogene, GTPase)
- DCC (DCC netrin 1 receptor)
- SALL1 (spalt like transcription factor 1)
- AXIN1 (axin 1)
- POLD1 (DNA polymerase delta 1, catalytic subunit)
- PTPRJ (protein tyrosine phosphatase receptor type J)
- MID1 (midline 1)
- STK11 (serine/threonine kinase 11)
- TBX3 (T-box transcription factor 3)
- PDGFRL (platelet derived growth factor receptor like)
- GNB2 (G protein subunit beta 2)
- TGFBR2 (transforming growth factor beta receptor 2)
- LARS2 (leucyl-tRNA synthetase 2, mitochondrial)
- TP53 (tumor protein p53)
- FRAS1 (Fraser extracellular matrix complex subunit 1)
- BMPR1A (bone morphogenetic protein receptor type 1A)
- GREM1 (gremlin 1, DAN family BMP antagonist)
- DYNC2I2 (dynein 2 intermediate chain 2)
- APC (APC regulator of Wnt signaling pathway)
- IPO8 (importin 8)
- CYP19A1 (cytochrome P450 family 19 subfamily A member 1)
- ESCO2 (establishment of sister chromatid cohesion N-acetyltransferase 2)
- SRC (SRC proto-oncogene, non-receptor tyrosine kinase)
- FANCL (FA complementation group L)
- PLA2G2A (phospholipase A2 group IIA)
- COL1A1 (collagen type I alpha 1 chain)
- SLC6A17 (solute carrier family 6 member 17)
- FLCN (folliculin)
- GRIP1 (glutamate receptor interacting protein 1)
- FANCM (FA complementation group M)
- CHEK2 (checkpoint kinase 2)
- SEMA4A (semaphorin 4A)
- PTPN12 (protein tyrosine phosphatase non-receptor type 12)
- CDH1 (cadherin 1)
- HPS6 (HPS6 biogenesis of lysosomal organelles complex 2 subunit 3)
- BRAF (B-Raf proto-oncogene, serine/threonine kinase)
- FANCA (FA complementation group A)
- COL4A6 (collagen type IV alpha 6 chain)
- PIGN (phosphatidylinositol glycan anchor biosynthesis class N)
- RARB (retinoic acid receptor beta)
- DACT1 (dishevelled binding antagonist of beta catenin 1)
- TLR2 (toll like receptor 2)
- HYLS1 (HYLS1 centriolar and ciliogenesis associated)
- RAD54B (RAD54 homolog B)
- INTU (inturned planar cell polarity protein)
- MNX1 (motor neuron and pancreas homeobox 1)
- THOC6 (THO complex subunit 6)
- TGFBR1 (transforming growth factor beta receptor 1)
- DYNC2I1 (dynein 2 intermediate chain 1)
- FANCE (FA complementation group E)
- BUB1 (BUB1 mitotic checkpoint serine/threonine kinase)
- CCND1 (cyclin D1)
- FREM2 (FRAS1 related extracellular matrix 2)
- RBSN (rabenosyn, RAB effector)
- MAD2L2 (mitotic arrest deficient 2 like 2)
- COL3A1 (collagen type III alpha 1 chain)
- FANCG (FA complementation group G)
- POLE (DNA polymerase epsilon, catalytic subunit)
- RFWD3 (ring finger and WD repeat domain 3)
- ELN (elastin)
- MSH3 (mutS homolog 3)
- SMAD3 (SMAD family member 3)
- FZD2 (frizzled class receptor 2)
- BRIP1 (BRCA1 interacting DNA helicase 1)
- FANCB (FA complementation group B)
- FOXF1 (forkhead box F1)
- PIK3CA (phosphatidylinositol-4,5-bisphosphate 3-kinase catalytic subunit alpha)
- SETBP1 (SET binding protein 1)
- CCNQ (cyclin Q)
- LRP2 (LDL receptor related protein 2)
- SMAD2 (SMAD family member 2)
- STAT6 (signal transducer and activator of transcription 6)
- COL5A2 (collagen type V alpha 2 chain)
- ALG9 (ALG9 alpha-1,2-mannosyltransferase)
- NAB2 (NGFI-A binding protein 2)
- MUTYH (mutY DNA glycosylase)
- CTNNB1 (catenin beta 1)
- FAAP100 (FA core complex associated protein 100)
- ITGA8 (integrin subunit alpha 8)
- PMS2 (PMS1 homolog 2, mismatch repair system component)
- AXIN2 (axin 2)
- MLH3 (mutL homolog 3)
- COL5A1 (collagen type V alpha 1 chain)
- NTHL1 (nth like DNA glycosylase 1)
- ERCC4 (ERCC excision repair 4, endonuclease catalytic subunit)
- TGFB3 (transforming growth factor beta 3)
- PHGDH (phosphoglycerate dehydrogenase)
- DLC1 (DLC1 Rho GTPase activating protein)
- SMARCB1 (SWI/SNF related BAF chromatin remodeling complex subunit B1)
- AKT1 (AKT serine/threonine kinase 1)

Identifier: HP:0031105
Parent terms: is a Abnormality of the uterus
Child terms with annotated genes: Bifid uterus (4); Uterine prolapse (8); Bicornuate uterus (53); Uterus didelphys (13); Uterine neoplasm (63); Abnormal endometrium morphology (21); Unicornuate uterus (1); Uterine rupture (9); Enlarged uterus (1)
